GO term: glycine:sodium symporter activity
Species: Danio rerio
Database: Gene Ontology annotations
Description: Enables the transfer of a solute or solutes from one side of a membrane to the other according to the reaction: glycine(out) + Na+(out) = glycine(in) + Na+(in).
Identifier: GO:0015375
Parent terms: is a neutral L-amino acid:sodium symporter activity; is a organic acid:sodium symporter activity; is a glycine transmembrane transporter activity
Aspect: molecular function
Evidence codes: ISS sequence or structural similarity

Genes annotated directly (1):
- slc38a2 (solute carrier family 38 member 2): enables, ISS
